Transcription factor: KLF13 (KLF transcription factor 13)
Species: Homo sapiens
Database: ChEA3 tissue library, urinary
Content: genes co-expressed with the factor in samples of this tissue

Co-expressed genes (300):
MTSS1, FKBP5, DAB2IP, ZBTB4, CTDSP2, CALCOCO1, SUSD6, ARHGEF37, SH3TC1, BCL2L2, PIK3R1, RETREG2, ATXN1L, PTK2B, EFNB1, CTDSP1, WBP1L, PPP2CB, CTSB, COL17A1, PNLIPRP3, DCAF11, ALOX15B, ZFAND5, TSPAN9,
LPIN2, STAT6, MAOA, DCN, PLEKHG5, EFNA1, GPR108, TEF, ARHGEF34P, SPRYD3, GM2A, PIK3IP1, PBXIP1, CBX7, VPS39, HMGB3P8, TPRG1L, GLULP5, SAP30L, TREM1, SARAF, LAMB2, CTIF, SLC31A2, ARHGEF5,
GSN, ACTR1B, CHST2, HLA-E, SNX1, LRP10, SERPINB5, C6orf89, CRY2, MBP, TOLLIP, HTRA1, FBLN5, TSC22D1, KRT6A, TMEM204, SGPP2, CTDSPL, RAB11FIP5, RBMS1P1, LTBP1, PER1, TNS2, PHC2, NFE2L1,
KLF9, APP, RP11-162P23.2, HBP1, TGFBR2, AHNAK2, THNSL2, VDR, TP53INP2, ABTB1, ZFYVE1, YPEL5, TRIM35, OSBPL5, RAPGEF1, SLC10A6, SLC2A9, TLR2, IGFBP5, PRNP, ITGA6, TIMP3, TOM1, STAT5B, BGN,
MEF2D, A2M, TNFSF13, CNDP2, DENND1C, PDK4, ARAP1, NBR1, SGK1, SIK2, ZHX3, CDC42BPB, PLD2, RETSAT, TNS3, RAB5B, SERINC1, GJB5, GBA2, SUGCT, ALAD, RGL2, S100A2, TSHZ1, CAT,
TPT1, HADHB, DNAJB2, HGSNAT, CASP1, CPQ, CUX1, MAP3K6, RUSF1, NMRK1, KRT14, KIF13B, OGDH, DUSP7, INPP5D, TMEM127, SNX29, CES2, SLC20A2, STAT3, TINF2, GNAI1, HDAC11, VAV2, ASAP2,
CRTAP, GORASP1, TPP1, CRYL1, RIN2, PLXNB1, RIPK3, RAPGEF3, CARD17P, TBC1D16, TSC22D3, PPP1R16B, MLLT6, KIR2DL5B, ADAMTSL2, TK2, CISH, TXNDC11, TNS1, DNER, ATP5PBP5, CIDEB, LBH, AFAP1L2, IGFBP4,
ARHGEF17, AOX1, UBA7, KRT5, DELE1, CNPPD1, VWA5A, MST1P2, MTMR10, AQP1, NANOGP9, KIR2DL5A, ST6GALNAC2, A4GALT, ITM2B, EGFR, CTSF, PARM1, DHRS1, DAZAP2, ACVR1, ERGIC1, FAM107A, REM1, RNF152,
SYK, DSG3, PKP1, DIP2C, NTN4, NOD2, ESPN, CA12, ST6GAL1, RERG, RP1-229K20.5, TNFSF12, ALDH3A2, CD59, EVC, B3GNT8, ANXA8, PTPRN2, EPHX2, ITPKB, CLDN10, SMPD1, ENDOD1, IL4R, KIF1C,
ADD1, GJB3, TMX4, PKD2, SPOCK2, IL20RB, MICAL1, PSKH1, KLF7, SLC66A2, ITPRIP, DLST, GALNT18, ZER1, ANTXR2, MTCO2P22, PLA2G4F, CREBL2, ZFAND3, DTX1, ENTPD2, MINK1, CGNL1, EPAS1, MAOB,
AEBP1, NDRG1, LMBRD1, MXD4, HES2, DMTN, BTG1, CD9, SLPI, PLVAP, PTHLH, KCNAB2, ZFP36L2, SERPING1, SLCO2B1, BDH2, NOTCH1, ACSS1, WDR72, USP2, CSF1R, SELENOP, RRAS, CLCA2, TMEM176A,
NPTN, XPC, ALDH6A1, FHIP1B, MKNK2, IL13RA1, KRT24, MAPKAPK2, HYAL1, PHETA2, PITPNM2, HDAC7, CCDC68, WWP2, ZNF862, DHRS7, DGLUCY, STOM, CYFIP1, MST1, MFSD6L, PDE4A, FHIP2B, LYRM9, SLC39A13
